# ICD10:E789

Organism: Homo sapiens
Source: DISEASES (Jensen lab), knowledge channel; confidence from 1 to 5

Genes annotated directly (4):
- LDLRAP1 (low density lipoprotein receptor adaptor protein 1): confidence 5, MedlinePlus | confidence 4, UniProtKB-KW
- LPL (lipoprotein lipase): confidence 5, MedlinePlus | confidence 4, UniProtKB-KW
- APOC2 (apolipoprotein C2): confidence 4, UniProtKB-KW
- APOE (apolipoprotein E): confidence 4, UniProtKB-KW

Genes annotated directly: confidence 5, MedlinePlus (24):
HSD3B7 HADHB LCAT APOB AKR1D1 POR CPT2 SAR1B ACADS APOA1 LDLR ANGPTL3 ECM1 ABCA1 PEX7 PHYH PCSK9 ACADVL SLC25A20 CPT1A DHCR7 MTTP ACADM HADHA
